# H3K9me3 Duodenum Smooth Muscle

Organism: Homo sapiens
Source: Enrichr library Epigenomics Roadmap HM ChIP-seq
Set type: genes marked by a histone modification in a cell type, from ChIP-seq
Resource: http://www.roadmapepigenomics.org/

Genes (65):
- KCNK10 (potassium two pore domain channel subfamily K member 10)
- NRN1 (neuritin 1)
- KRTAP6-2 (keratin associated protein 6-2)
- RIMBP2 (RIMS binding protein 2)
- UCP1 (uncoupling protein 1)
- KRTAP2-2 (keratin associated protein 2-2)
- THBS4 (thrombospondin 4)
- OR2T6 (olfactory receptor family 2 subfamily T member 6)
- MTRNR2L4 (MT-RNR2 like 4 (pseudogene))
- PRB4 (proline rich protein BstNI subfamily 4)
- TDH (L-threonine dehydrogenase (pseudogene))
- RIMS4 (regulating synaptic membrane exocytosis 4)
- EIF5A2 (eukaryotic translation initiation factor 5A2)
- MIR9-2HG (MIR9-2 host gene)
- MTRNR2L2 (MT-RNR2 like 2 (pseudogene))
- PRH1 (proline rich protein HaeIII subfamily 1)
- FLT3 (fms related receptor tyrosine kinase 3)
- OR4C6 (olfactory receptor family 4 subfamily C member 6)
- OR2AT4 (olfactory receptor family 2 subfamily AT member 4)
- PRH2 (proline rich protein HaeIII subfamily 2)
- ALX1 (ALX homeobox 1)
- ARHGAP39 (Rho GTPase activating protein 39)
- MTRNR2L5 (MT-RNR2 like 5 (pseudogene))
- SIRPB1 (signal regulatory protein beta 1)
- GPR83 (G protein-coupled receptor 83)
- MTRNR2L3 (MT-RNR2 like 3 (pseudogene))
- PRB1 (proline rich protein BstNI subfamily 1)
- MTRNR2L10 (MT-RNR2 like 10 (pseudogene))
- LEP (leptin)
- BAAT (bile acid-CoA:amino acid N-acyltransferase)
- OSR2 (odd-skipped related transciption factor 2)
- DLX1 (distal-less homeobox 1)
- ELAVL2 (ELAV like RNA binding protein 2)
- ANKRD34C (ankyrin repeat domain 34C)
- PCP4L1 (Purkinje cell protein 4 like 1)
- OR10H4 (olfactory receptor family 10 subfamily H member 4)
- PCDHA13 (protocadherin alpha 13)
- KRTAP2-1 (keratin associated protein 2-1)
- SIRPG (signal regulatory protein gamma)
- KLF14 (KLF transcription factor 14)
- KRTAP6-1 (keratin associated protein 6-1)
- MTRNR2L1 (MT-RNR2 like 1 (pseudogene))
- OR10H3 (olfactory receptor family 10 subfamily H member 3)
- KCNC2 (potassium voltage-gated channel subfamily C member 2)
- OR5D18 (olfactory receptor family 5 subfamily D member 18)
- KRTAP2-3 (keratin associated protein 2-3)
- DLX4 (distal-less homeobox 4)
- HECW1 (HECT, C2 and WW domain containing E3 ubiquitin protein ligase 1)
- ZNF729 (zinc finger protein 729)
- SNX16 (sorting nexin 16)
- MTRNR2L11 (MT-RNR2 like 11 (pseudogene))
- PCDHA8 (protocadherin alpha 8)
- KRTAP6-3 (keratin associated protein 6-3)
- RANBP17 (RAN binding protein 17)
- FREM3 (FRAS1 related extracellular matrix 3)
- PCDHA6 (protocadherin alpha 6)
- PRB3 (proline rich protein BstNI subfamily 3)
- HOXC10 (homeobox C10)
- KRTAP2-4 (keratin associated protein 2-4)
- MTRNR2L7 (MT-RNR2 like 7 (pseudogene))
- MIR196A1 (microRNA 196a-1)
- MTRNR2L13 (MT-RNR2 like 13 (pseudogene))
- LIN28B (lin-28 RNA binding posttranscriptional regulator B)
- PRB2 (proline rich protein BstNI subfamily 2)
- GRIK2 (glutamate ionotropic receptor kainate type subunit 2)
